# ICD10:L82

Organism: Homo sapiens
Source: DISEASES (Jensen lab), knowledge channel; confidence from 1 to 5

Genes annotated directly (6):
- LGALS7 (galectin 7): confidence 2, AmyCo
- KRT5 (keratin 5): confidence 4, AmyCo
- ACTB (actin beta): confidence 2, AmyCo
- KRT14 (keratin 14): confidence 4, AmyCo
- ACTG1 (actin gamma 1): confidence 2, AmyCo
- KRT1 (keratin 1): confidence 4, AmyCo
